Organism: Homo sapiens
Source: DSigDB
Evidence: text mining of abstracts

Genes named with it (3):
- ATP8A2 (ATPase phospholipid transporting 8A2): PMID 23136955, 21205213, 21868387, 20805227, 24073201
- CASP3 (caspase 3): PMID 23315986, 19944168, 23859363, 20169117, 20557081, 22367315
- WDTC1 (WD and tetratricopeptide repeats 1): PMID 24057477, 19597902, 23136955, 21205213, 21868387, 21805134

Compound: Flavotoxin A
